Relations of Homo sapiens UBE2Q2 in curated interaction databases, through Pathway Commons

UBE2Q2 interacts with ACTG1 (BioGRID) [PMID 16300736]; ARPC2 (BioGRID) [PMID 16300736]; ARPC4 (BioGRID) [PMID 16300736]; BIRC2 (BioGRID) [PMID 21113135]; BIRC3 (BioGRID) [PMID 21113135]; CAPZB (BioGRID) [PMID 16300736]; DBN1 (BioGRID) [PMID 16300736]; DDX39A (BioGRID) [PMID 32393512]; ELAVL1 (BioGRID) [PMID 19322201]; EXOSC7 (IntAct) [PMID 19549727]; GNB2 (IntAct) [PMID 32814053]; GSN (BioGRID) [PMID 16300736]; HECTD3 (BioGRID) [PMID 33607208]; HSPB1 (IntAct) [PMID 32814053]; HUWE1 (BioGRID) [PMID 35199132]; ITCH (BioGRID) [PMID 30017913]; LETM1 (BioGRID) [PMID 33961781]; MDM2 (BioGRID) [PMID 30017913]; MGRN1 (IntAct) [PMID 19549727]; MYO1C (BioGRID) [PMID 16300736]; PCGF2 (IntAct/BioGRID) [PMID 19690564]; PLS1 (BioGRID) [PMID 33961781]; PRMT5 (BioGRID) [PMID 16300736]; RC3H2 (BioGRID) [PMID 26489670]; RHOA (BioGRID) [PMID 33961781].
UBE2Q2 interacts with RNF10 (IntAct) [PMID 19549727]; RNF111 (IntAct/BioGRID) [PMID 19549727]; RNF31 (BioGRID) [PMID 30017913]; TAF9 (IntAct) [PMID 20195357]; TRIM25 (IntAct) [PMID 19549727]; UBA1 (BioGRID) [PMID 25527291, 27425610, 30097011]; UBC (BioGRID) [PMID 30017913]; UBE2Q1 (BioGRID) [PMID 33961781]; WDR77 (BioGRID) [PMID 16300736]; XIAP (IntAct) [PMID 19549727].